Organism: Mus musculus
Source: miEAA, GO Annotations indirect mature

microRNAs (57):
- mmu-miR-3089-5p
- mmu-miR-15b-5p
- mmu-miR-669e-5p
- mmu-miR-19b-3p
- mmu-miR-544-3p
- mmu-miR-883a-5p
- mmu-miR-546
- mmu-miR-27a-3p
- mmu-miR-1960
- mmu-miR-329-3p
- mmu-miR-3098-3p
- mmu-miR-1264-3p
- mmu-miR-673-5p
- mmu-miR-7b-5p
- mmu-miR-320-3p
- mmu-miR-339-5p
- mmu-miR-1968-5p
- mmu-miR-431-5p
- mmu-miR-152-3p
- mmu-miR-741-3p
- mmu-miR-26a-5p
- mmu-miR-1894-5p
- mmu-miR-124-3p
- mmu-miR-694
- mmu-miR-148b-3p
- mmu-miR-145a-5p
- mmu-miR-677-5p
- mmu-miR-10b-5p
- mmu-miR-16-5p
- mmu-miR-712-5p
- mmu-miR-17-5p
- mmu-miR-223-3p
- mmu-miR-214-3p
- mmu-miR-3074-2-3p
- mmu-miR-362-5p
- mmu-miR-706
- mmu-miR-1906
- mmu-miR-1190
- mmu-miR-1199-5p
- mmu-miR-761
- mmu-miR-362-3p
- mmu-miR-143-3p
- mmu-miR-181a-5p
- mmu-miR-148a-3p
- mmu-miR-10a-5p
- mmu-miR-541-5p
- mmu-miR-1907
- mmu-miR-34b-5p
- mmu-miR-3065-5p
- mmu-miR-497a-5p
- mmu-miR-297a-5p
- mmu-miR-1195
- mmu-miR-15a-5p
- mmu-miR-1904
- mmu-miR-27b-3p
- mmu-miR-195a-5p
- mmu-miR-322-5p

microRNA set: cell-substrate adhesion (GO:0031589)
